abnormal Rosenthal canal morphology
Mus musculus, Mouse Genome Informatics, Mammalian Phenotype annotations of single-gene genotypes

any structural anomaly in the winding tube of the bony labyrinth that makes two and a half turns about the modiolus of the cochlea; it is divided incompletely into two compartments by a winding shelf of bone, the bony spiral lamina

Identifier: MP:0004305
Synonyms: abnormal canalis spiralis cochleae; abnormal cochlear canal
Parent terms: is a abnormal cochlea morphology; is a abnormal inner ear canal morphology
Child terms with annotated genes: small Rosenthal canal (1); absent Rosenthal canal (1)

Genes whose perturbation gives this phenotype (2):
- cir (circling): cir/cir PMID:11924819
- S1pr2 (sphingosine-1-phosphate receptor 2): S1pr2<tm1Ajml>/S1pr2<tm1Ajml> PMID:16945494

Further genes annotated to more specific terms (2):
Tgfb2 Pou4f3
